Gene set: yes
Organism: Homo sapiens
Source: Harmonizome dataset GeneRIF Biological Term Annotations
Set type: biological term
Association: gene-biological term associations from literature-supported statements describing functions of genes
Measurement: association by literature curation

Genes (16):
- FAS (Fas cell surface death receptor)
- FYN (FYN proto-oncogene, Src family tyrosine kinase)
- LYN (LYN proto-oncogene, Src family tyrosine kinase)
- PTK2B (protein tyrosine kinase 2 beta)
- KNG1 (kininogen 1)
- PIK3R1 (phosphoinositide-3-kinase regulatory subunit 1)
- F7 (coagulation factor VII)
- CDC42 (cell division cycle 42)
- F3 (coagulation factor III, tissue factor)
- CSK (C-terminal Src kinase)
- STAT1 (signal transducer and activator of transcription 1)
- EGFR (epidermal growth factor receptor)
- PLAUR (plasminogen activator, urokinase receptor)
- SRC (SRC proto-oncogene, non-receptor tyrosine kinase)
- YES1 (YES proto-oncogene 1, Src family tyrosine kinase)
- PRKCE (protein kinase C epsilon)
